Superior olivary complex, medial part
Mus musculus (genes given as human orthologs), Harmonizome dataset Allen Brain Atlas Adult Mouse Brain Tissue Gene Expression Profiles

Set type: tissue
Association: gene-tissue associations by differential expression of gene across tissues
Measurement: gene expression by in situ hybridization

High expression (1135):
ZNF18, ACTR1A, SURF6, SPSB2, ALG6, PRAP1, CC2D1B, TONSL, OR1I1, C3orf38, ZNF605, FAM228B, HSD17B14, PHF2, TAS2R60, SGPL1, PCDHA9, IMPA1, IARS2, C9orf85, GART, WDR11, PLET1, GTF3C6, SPR,
TNNI3K, NHLH1, ERCC5, ITPKC, ENTPD6, BBOX1, NSMAF, ZFP90, METAP1, PSAPL1, SMG8, NRAP, TUFM, INSC, TTN, C16orf86, RAB3A, ZNHIT1, TBX15, MECOM, SPACA7, RANGAP1, CYP7A1, NUDT7, FBXL15,
KCNA10, SLC30A9, WDR35, LRSAM1, EXOSC3, TMEM14C, SOX21, SARM1, IL36A, CNOT6, BCAS3, SLC38A4, KPLCE, CCDC51, EDN3, THUMPD1, TEX36, POLR2A, NOD2, UFC1, BSG, TYW1, SLC27A3, NUDT4, SMURF1,
RWDD4, UGGT1, DNAH2, IL22RA1, TARS1, KAT5, PGAM5, KRCC1, SPDL1, ZNF296, CR2, GTSE1, SHLD1, ZFP3, HMOX1, DFFA, CDV3, CHD9, ASPG, TLCD2, IMPG1, FSIP2, MVK, EFNA4, MCAM,
OCM, RASSF5, AXIN1, OPA3, ERAL1, PLEKHS1, STMN3, CIMIP2B, ZC4H2, UBE2M, RND3, TOMM22, ARID3A, DDIAS, EI24, CTDSPL, BPIFB1, FABP12, LAMTOR3, RELB, CD48, ADGRG2, ATP5PO, OR8D4, LAMTOR1,
HMBOX1, PIGQ, STK38L, CREB3, PCYT1B, TMEM143, RCAN2, WDR89, HOXD9, FLT4, LAMTOR4, NDUFA6, TEPSIN, RUBCNL, TOR2A, C1GALT1, PTCD2, NOL12, SCN4A, EYA3, PRRG4, YIF1B, MLANA, ENOX2, MSANTD3,
FBXO31, STX8, SECISBP2, MYH14, PDE6B, PRMT3, UGCG, ARID4A, NDUFB8, CENPF, HES6, ADAMTSL4, STK32A, PLLP, DDI2, ASB13, CIAPIN1, CHCHD2, ZNF367, NHERF2, EFCAB11, DCTN3, TTC9C, MOSPD1, BEX3,
USP48, TMEM39A, FASTKD1, FBXO44, DLL1, SLC25A3, MFSD6L, SIAE, ARRDC5, HABP4, IGF2BP3, UBR1, GORASP2, ATOX1, SEZ6L2, S1PR3, CAST, BAZ2A, SLC18A3, BCL6B, GSDME, RARA, PROSER1, LRRC14, SC5D,
KLRD1, SCPEP1, ETV6, SKAP1, RBM4B, LPP, WDR12, TRAK1, OSBPL1A, INCA1, SHQ1, ARL5A, ECM1, CHM, GPAA1, ABCC2, FSHB, TMEM38B, INTS2, GTF3C5, NDUFAF7, ASPDH, SLC25A12, CREB3L3, ATF3,
ZNF420, ABRAXAS2, NSG1, DMTF1, EIF4E2, UTF1, DDX47, BAX, ADAMTSL5, SMIM12, PAK4, SLC1A7, LAD1, ZNF503, RAP2C, CIBAR1, PPIP5K2, SMPD2, LRRC73, SERINC3, PLG, ABCA5, PYCR2, PRKCI, GGCX,
CLN3, ZC2HC1A, LSM3, USP33, STAB2, KDM5D, AP5Z1, RANBP1, DNAAF6, DCUN1D1, CYP24A1, POLR2B, OASL, IL17RC, GSTM3, UNKL, PHOX2A, DDX21, FDFT1, TM7SF2, IL12RB2, CCDC110, APC2, ADAM19, ANKLE1,
BPIFA1, UPB1, ARHGAP35, SLC28A2, SHCBP1, CYSLTR2, KCNK18, C1QL4, NR1D1, ADGRE1, CD164L2, CDC25C, RPA3, ARAP3, LIG4, TMIGD1, DDIT4L, FAM216B, TMEM125, ALLC, SAMD11, GMEB1, FGFR4, S1PR4, SLC7A10,
TTBK1, MIF, STXBP1, ATG7, C14orf119, CFAP107, PGCKA1, ZCWPW2, CLEC11A, ACTL7B, NUDT22, USP44, LAYN, ZC2HC1B, SH3BGRL3, TNK1, IRGM, SLC16A12, SNRPB2, FLT3, CAPN2, TXNDC8, PRRX2, CD302, DUS1L,
SEC11C, ETAA1, CNN1, SAR1B, ANKRD44, PPIH, CHMP3, CCDC148, HMGXB3, PPHLN1, THOC3, GGT6, GSTA3, HPGDS, TCTA, FASTKD3, LGALS1, CDC34, CKB, TRIM36, NAT1, STAT1, SPICE1, E4F1, FARS2,
S100A10, VPS35L, METTL21C, FAM89B, PTPRU, BNIP3, PHB1, VKORC1, TREX1, MYBL2, COQ5, AR, PLD1, TRIM16, VIPAS39, FOXD2, PHYHIPL, PKLR, ZNF143, PTGES3, COL2A1, DYNC1LI2, SLC35F2, C8orf33, KRT7,
PABPC4, ABHD10, CFAP298, ANKRD49, TIMM50, POPDC2, EDF1, RXFP4, TEDC1, WNT8B, CDS1, PARD3, ZBTB18, RAB13, CS, GABARAP, SBSN, NT5C3A, AGAP3, DCP2, ENDOD1, TAX1BP1, LUC7L, BET1, CPB1,
CIMAP1D, NCKIPSD, CD69, TMEM17, SORD, MNS1, MRPL51, POLR3E, HLCS, C19orf47, COL9A1, NAPRT, PLAC8, EXOSC2, TTF2, TAF4, MYC, ITPRID1, MCM2, CD247, PSMC2, TEX12, ECHS1, ARHGAP30, RALGAPA2,
SNX8, SLBP, EDA2R, EIF2AK3, TAOK3, E2F2, JUN, RSAD1, PARP16, MZT2A, ABRA, TMEM169, NDUFB10, FST, PRSS42P, IL18RAP, PRXL2B, PTGER4, ZSCAN22, ALDH1L1, MARCHF5, TRIM7, TMEM252, PIGZ, MOSPD3,
TAPBP, CMTM3, NUP210L, IRAK3, CETN2, NDUFS6, ISOC1, EMILIN2, ATP6V1E1, FANCD2OS, TIRAP, CHODL, LAMP5, FCHSD2, TSC22D4, BBLN, RPL12, ECH1, PAQR7, OMG, ACADM, LGALS9B, LCN12, CCDC182, NOL8,
GPR37L1, EHHADH, MTF1, CLCN6, GPHB5, SLA, STAB1, NRBP1, MTO1, VWC2L, ADAMTSL2, TBXT, SLC16A10, HSPE1, SYCE2, WNT10B, PRICKLE3, PCBD2, DOCK11, WDR18, CELA1, HDDC2, USP50, PNPO, ADRB2,
THAP12, CAPN3, SYT15, GADD45GIP1, FOXR1, KLHL15, TRIOBP, HMG20B, ASTE1, WNT3A, ADH7, ANAPC2, JADE1, DBP, BLTP3A, BIN1, COX6B1, PSKH1, PTBP1, NXNL2, FKBP3, ALKBH6, NCS1, CALCB, CWF19L2,
NCAPD2, KCTD5, DBX1, ELMOD1, PRSS36, HNMT, TRAPPC3, PLK3, RET, TICRR, GPR61, KLHL20, SLC12A7, DNAJC24, SLC25A17, RRAGC, FIBP, PSMD7, RWDD2B, DEFB116, KLF7, MORC1, ECI1, PRAF2, RAB30,
ZDHHC19, FBXO17, DAD1, EID3, PACRG, METTL1, CNIH1, TGFBR3, ERCC6L, PID1, RAB7B, DNAJB14, LRP11, EIF3K, ELAPOR2, GLUL, ADAM28, SIAH2, ASB5, TNNT2, KCNJ8, ECSIT, CPNE3, RYK, JAK2,
HCN1, SPATA7, R3HCC1L, ZZZ3, SBNO2, NLRP6, CDCA4, LBH, SPATA16, RNF13, MIEF1, FANCM, DCBLD1, GML, KPNA7, VWA5A, RALB, C12orf56, UMODL1, GRIN3B, DOK3, SSR4, TRAF7, ITIH5, PIGP,
TSEN34, PSMB7, MRPS21, TRIM55, SUMO1, MAP2K3, NDUFV3, ASPNAT, ATP6V0A4, RERG, DOCK6, LCP1, ABHD11, CCNE2, PACRGL, HCK, R3HDML, SACK1E, TMEM161B, HMGCS2, CDKN2D, TMEM218, UCP3, SZT2, RIC8A,
PNLIPRP1, PBDC1, TTLL12, KRT73, PLBD1, BTBD1, TNFSF15, LYZL4, GLE1, MAPK9, UBD, TRMT5, AQP11, ILRUN, CDKAL1, SRP19, LSM10, THTPA, TMEM121, CCDC70, TEKT1, ARMCX1, ALKBH4, FBXO32, NXPE3,
IRF9, EIF4ENIF1, LOX, TRDN, RPA2, DCAF8, UBE4B, GPAT4, ATP5PB, TARS2, MRPS18B, GHSR, PLAAT3, EIF4A3, SLAMF7, SDR42E1, SLC35F6, TMTC1, PRSS22, TMEM63A, PGR, ANKAR, STBD1, REG3A, NDUFB7,
LCORL, S100B, TMPRSS12, AGAP1, SLC16A4, SINHCAF, PTGR2, NAPSA, TNFAIP8, ACBD5, HS6ST1, SLC19A2, APOBEC2, ADRA2B, ZNF518A, SLC75A1, SLC51B, CMTM4, SPRY1, NEURL1B, NFIA, CRIPTO, FRG1, IFT70B, ARHGAP28,
STK11IP, WDR74, IFT22, CARHSP1, PACSIN2, ASB9, GOLIM4, ARHGAP24, PHLDA1, ABO, ENTPD7, UBE2Q2, SNX27, PYROXD1, TNFRSF11B, LSM4, EVA1A, ATP5F1D, ATP5MJ, PCDHA2, COIL, PELI3, MIX23, CHRM2, FABP5,
HAUS4, NBR1, LYNX1, FBXW10, LOC100132146, TSGA13, LRRN4, GOT1, GPR84, EXOG, NDUFV1, REL, CRBN, NOX1, ZNF618, PRR18, RXRB, DNAJC21, MAP2, SLC61A1, LRMDA, TDRP, CD177, EIF3J, CCDC184,
PRODH2, ZNG1A, NR2C2AP, THRSP, NPHP4, YRDC, CHCHD10, PLAC8L1, HEXIM1, ALKBH2, WNT2B, DDX24, TMEM101, PGM3, MAP1LC3B, RYR2, MCRIP2, MYL1, NIT2, MPST, STK24, SLC18A1, FANCA, EIF1AD, SLC16A3,
ZBTB24, CCDC81, CLTB, CCDC22, LIMK2, PEDS1, MYBPHL, LDLR, ITGA6, GLRA4, KCNQ2, PPP4C, ACBD3, COL4A2, CNTFR, VTA1, DQX1, SIGMAR1, DNASE1L1, RIMKLA, C8orf82, STAMBPL1, SPMIP9, REEP1, PEX14,
NTF4, SCN10A, WDR31, BORA, IRAK1, ATP2A2, EIF4G2, CAPN9, PRRG1, REEP5, FOLR2, QKI, RGS7, WNT1, VCP, CPN1, PNPLA2, SLC35A3, NDUFV2, BID, NFXL1, USB1, C12orf43, SLX4, XK,
NAA30, RFK, PAFAH2, ABHD14B, HOXB9, TMEM11, FSTL3, HDHD2, EPS8L3, ADGRG3, LNPEP, UGT1A6, DCAF5, GOT2, FABP6, BSCL2, SLC6A9, ACADL, GPRC5B, SEC24C, COPE, ATXN10, BEST2, TNFRSF1A, UTP3,
TRUB1, SSR2, AK3, RPS13, APBB1, SUCLG1, S100A16, NSDHL, WDR46, UBE2V1, DGLUCY, TTLL7, C1orf52, HNRNPH2, ATF7IP2, FZD9, MMP13, KLK10, DIS3L, LMBR1L, IFI44L, CTSB, HUNK, TRIM31, DNAJB12,
TSHR, RAB3IL1, DEXI, MYOF, ARHGEF12, TSPAN6, TNFSF4, AMER1, DHX37, RAN, MRE11, ARF5, COPS7A, PTGR1, MCRS1, COXFA4, DAAM2, COPS7B, OAS1, TMEM184B, CRYGS, TMCO4, BCAT2, MB, ATP8B1,
PCF11, FOXL1, LETM2, NME1, UPK2, DRG1, APLF, CANT1, POLR1F, FANCD2, MITF, MTFR1L, CHAD, SCAPER, CENPQ, ARMH3, YWHAB, CCDC77, FBRS, GALC, ENPP6, ANGPT4, APAF1, KATNBL1, TMED3,
PLCE1, CASP14, FCHO2, RBM38, ZBTB21, SASS6, SERF2, STX12, LCOR, NEFL, MYCBPAP, TGFB1I1, VILL, KGD4, STK31, MMP10, LIFR, DKK4, CRIPT, YEATS2, SEPTIN4, GSDMD, CCS, CSHL1, PPCDC,
PGS1, PDK4, HECTD2, CADPS, GRAMD1A, PDE6H, MGP, SIRT5, PCDHB12, PLEKHA8, ADSS1, AGR2, VARS1, INPP5J, PDHB, STMN4, TMEM120B, KCNJ14, PITHD1, CDA, GLRX3, GATA1, P2RX6, PLEKHG3, FUCA2,
WNT8A, ABHD4, SUPT4H1, SPRYD4, HIF1A, HAO1, DNAJC1, COA4, OXLD1, KLF1, ADPRH, C10orf71, WDR70, ATP5MF, TMEM128, HLA-A, ZZEF1, PLCD1, SOD1, ATP5F1A, ADGRG7, AHCYL2, ACLY, ZNF358, LETMD1,
CNOT1, USO1, ACOT12, ANKIB1, GSTM1, PIP5KL1, SLC11A2, MARK4, NPAS4, MAP4K5, FGF17, KLC1, CHCHD6, LPXN, SLAIN1, AP1G1, DEGS2, UBE2N, COPS5, RSPO2, OPTN, SMG5, EP400, OPA1, ASPHD2,
INHBC, SYTL1, RFX1, ART4, PDGFRL, EIPR1, CCL21, ACTR5, STYXL1, TCHHL1, BCL2L1, PACS2, PSMC1, ATP13A2, TTC21A, RNF216, IL17RB, SCNN1G, HRAS, HS6ST2, PFN3, HS3ST1, PTPN22, MRPL16, TSFM,
MMRN2, PMP22, MPC2, EIF3F, USP20, ALKBH3, COG6, FTMT, ZFAND2A, VAMP1, SMPX, AIFM2, CLN8, MLXIPL, RGS19, ITPR3, CCDC127, NBEAL2, STEAP4, SPRTN, IQCF1, STRIP1, LRRC27, XKR6, TRPM7,
PGLYRP1, RANBP10, COL16A1, LRRC71, VCPKMT, RDX, INTS4, GPT, SCN11A, CRISP1, DES, SGO1, PSMB1, SYCE3, C4orf50, PGGHG, NUAK2, DSP, SLC9A8, ANKRD35, SCAMP3, CBY3, SIAH3, MRPL12, EDEM1,
PCGF1, NLRX1, MTRES1, XPO6, ACY3, EPS15L1, SMG9, QPCT, NFS1, PDCD2, STAT4, ENTR1, MRPS7, DIO1, SCNM1, TNFRSF21, CCRL2, USP39, PELI2, BCKDK, SLC36A4, SNAP91, SRBD1, FRMD4B, GTF2B,
MAPKAP1, NCOA2, SLC10A3, CYP1B1, CLRN3, VMO1, HCN2, PPM1K, GDAP2, IP6K3

Low expression (467):
ZNF551, NXPH3, FRAT2, H2AC15, TRAM1L1, PCDHGA5, ARID5A, CTDSP1, SLC52A2, DUSP12, ZFP41, FAM47A, GPR33, SYT1, KRT79, SLC46A3, PDE5A, H2AZ2, NIPAL2, ZNF76, SMC4, SRSF9, OR4D6, GTF2A1, PLEKHG6,
C3orf18, MMP24, ZIC1, TRIM38, DDX5, SNX15, SAFB, GMIP, KLF12, TXNL4B, SEPTIN12, SMAD2, STK32B, PISD, ERO1B, BCOR, AFAP1L1, APH1B, ZFP36L1, DBX2, CTNNA2, BAHCC1, ARHGAP1, CCK, MMD,
VASH1, OR1B1, SLC16A11, ZNF43, PDXP, ASCC1, COQ4, KRT1, ARHGEF26, QPCTL, HIVEP2, PPT1, TNRC6C, RP1L1, STOX2, CD300LB, CD300A, SLC22A3, CCDC59, SMPD3, CA12, KCTD14, DNHD1, PLEKHG5, KLHL3,
RINT1, DUSP3, C1QB, ZER1, ARGLU1, CRELD2, CPSF7, INTS8, GIPR, PAQR3, RYR1, MAPK8IP3, MID1IP1, CAMK2A, PPP1R21, PIP5K1A, DCPS, TEX44, PRKG1, TPM3, NEURL3, MPP3, GPBP1, SMARCC2, ZC3H6,
H2BW2, TMEM212, LOC102288414, IL1RAPL2, RUMY1, PRRT4, ZNF292, WDR43, RASAL2, MMRN1, STARD7, GRIK3, TRAPPC11, MUC15, ACTRT2, POLR2D, R3HDM4, LHX9, NOL4L, SPATA20, ARHGAP33, SKA2, FRMPD2, NTM, USP46,
IGFBPL1, HMGN1, LTAP1, SHISA7, EMC2, MYCL, CXCL14, MRPL41, CDH19, CEP89, PIGN, PRRG3, ZMYM5, GPR20, RAB43, DPM1, EXOC3L4, DYRK2, ZC3H3, EDNRB, DLC1, ARHGEF39, MBD4, CYBA, MALT1,
EYA2, NTRK1, GIGYF2, PARVB, CRX, API5, PCCB, SELPLG, KDM2A, MYO1B, SP4, TAF2, AKAP8L, CRTC1, PCDHGA4, KLK12, SLFN12L, STRC, HPS1, KMT2C, BTBD10, ZMIZ1, PINX1, ZDHHC6, ITGA11,
CNEP1R1, NALF1, PDX1, IER5, CHCHD4, TVP23B, KLHL22, C7, PRX, CMIP, SPATA25, PDZD11, GMEB2, MDGA1, SAXO5, SPTBN1, TBC1D20, SAXO2, STX11, SDC2, FHIP1B, MAP7D3, NDST1, LGALSL, GLOD4,
KLHL42, ELK3, NCAN, ZP1, CRNKL1, DOCK3, ZBTB37, RBM14, NWD1, TMEM179B, SHB, IRF5, XBP1, SLC2A12, PTPRA, VPS4B, CAPN13, PCDHGB2, RSPH4A, SLC50A1, SERTM1, NID2, PTPN2, NECTIN1, MPDZ,
PCDHGA8, THBS4, CTH, SLC71A2, RAB5C, CPPED1, ZNF697, CAMK1, RNF169, CHST11, G2E3, PAF1, LCA5, SLC15A1, RPF2, REV3L, RXFP1, MRTO4, SLC25A38, ZNF616, USP34, SDCCAG8, AGO2, MESP1, TUB,
CDK19, LRCH2, LRRN2, DPY19L3, UGT2B7, MERTK, FAM234B, SYNJ1, FNDC3B, USP7, SYNPR, SGIP1, SERGEF, SLC31A2, IP6K1, HOXA7, GAL3ST2, CIITA, RNF114, GSC, CNOT9, MORF4L2, FCSK, RPL21, MAP3K2,
SCN3A, PCSK9, SEMA4C, TCOF1, RNF215, ZNF513, DKC1, MSTN, NPR1, ART1, STK25, SMC3, SIPA1L1, TOB1, MDH1, SOX2, AS3MT, CLIP2, ENDOV, ACO2, NPFFR2, SUCLG2, ATP6V0A2, DDOST, SEMA3F,
EIF4E3, ZNF280B, BRD9, ZMYM4, ZNF32, SCAI, CTDSP2, ETV5, C14orf93, EPS8L2, PPP3CB, SBF2, HEXB, TRMT112, FNDC9, PCP4, RAPGEFL1, DOCK7, NTNG1, POU3F2, AK4, TNRC18, HOXC12, NPM3, LAMB1,
SAP130, URM1, GLIPR1L2, GRK3, MIB2, SRSF1, KCNK10, RILPL2, ZFP92, TMIE, SOCS2, GBX1, UQCC4, MYD88, SERTAD4, S100A8, OPCML, ADGRL3, ANO1, ESM1, ARHGAP20, PPP3CA, ECRG4, MRPS24, RAI14,
CLPS, PRR3, RMDN2, TSG101, ECHDC1, TSPAN5, THEMIS, ZBTB17, CCNT1, TMEM91, SDR16C5, NTSR2, CUL4B, CTNND2, OSBPL11, YIPF3, TMEM196, FAAH, NEK8, CATSPERD, AIP, UBL3, UNC5C, YTHDC1, RPL7,
ADAMTS3, COPG1, CYP46A1, USP28, DSCAML1, RAG2, VPS13B, HMG20A, CBR3, SHTN1, NCAPH, PPP1R11, TTYH1, NDFIP1, ERP29, HTR5A, SLC22A6, CHD1, COLGALT1, SRFBP1, RPL10, PLK2, TRPV4, SMYD3, LOC102723545,
KANSL1L, TAF6, CASKIN1, RANBP9, SETD1A, TTYH3, DSC3, C16orf90, ATXN7L1, DNAJB13, TNXB, CDK12, KCNF1, ZHX2, SMAD9, NSG2, CYSRT1, PCMTD2, IL23A, TMOD4, CCT2, UNC80, MAP2K1, APBB1IP, ADAM21,
MAN2C1, P3H3, SLC19A3, CRYZL1, HR, SPIC, GRIA2, CDON, SENP3, SLC35F3, PNRC1, MYF6, YWHAE, DPP10, ZDHHC17, GRTP1, LEPR, ZNF865, TES, HDDC3, SETD2, ACO1, WDR44, RPS18, LUC7L2,
PHC1, HES2, VRK1, HYOU1, CDK2, TICAM2, PCDHGB5, IFIT1, CASD1, ZNF428, CD2AP, TCF4, FGF14, RAD51, KCNQ1, RNF38, FXYD4
